# Associated Pulmonary Arterial Hypertension

Organism: Homo sapiens
Source: Harmonizome dataset DisGeNET Gene-Disease Associations
Set type: disease
Association: gene-disease associations curated from genetic association studies
Measurement: genetic association by data aggregation from genome-wide association and other genetic association studies

Genes (21):
ACE2, ACR, ACVRL1, AGTR1, BMPR2, CAV1, CCN1, EDN1, EDNRA, ENG, HLA-DPA1, HLA-DPB1, KCNA5, KCNK3, NAMPT, NR1H4, PAH, SERPINE1, SMAD9, SOX17, TRPC6

Link: https://www.disgenet.org/browser/0/1/0/C1701938
